auriculocondylar syndrome 2
Homo sapiens, GenCC gene-disease validity submissions

Identifier: MONDO:0013845

Genes (1):
- PLCB4 (phospholipase C beta 4): moderate (semidominant, Ambry Genetics); definitive (autosomal recessive, ClinGen) PMID:8962098 PMID:23315542; definitive (autosomal dominant, ClinGen) PMID:17239364 PMID:22560091; definitive (autosomal dominant, Illumina) PMID:22560091 PMID:23315542; 4 more
